# TIMM9

Organism: Homo sapiens
Source: miEAA, NPInter mature

microRNAs (14):
hsa-miR-670-5p hsa-miR-361-3p hsa-miR-142-3p hsa-miR-3681-3p hsa-miR-151b hsa-miR-9-5p hsa-miR-216a-3p hsa-miR-151a-3p hsa-miR-409-5p hsa-miR-6893-3p hsa-miR-5590-3p hsa-miR-876-5p hsa-miR-6835-3p hsa-miR-370-3p
